# Squamous non-small cell lung cancer

Organism: Homo sapiens
Source: DisGeNET, all sources
Class: Neoplastic Process

Score 0.1 to 0.3 (1):
- EGFR (epidermal growth factor receptor)

Score below 0.1, mostly text-mined (29):
CD274, ALK, FGFR1, KRAS, BRAF, CALCR, GDNF, HGF, HSPB1, HSPB2, IGF1, IGFBP3, PAK1, PDCD1, PIK3C2B, PIK3CA, PIK3CB, PIK3CD, PIK3CG, SOX2, NKX2-1, TTF1, TNFRSF18, HSPB3, PDPN,
CRTC1, DLL4, AKT1S1, TIGIT

UMLS: C4509816
